BIOCARTA_NOTCH_PATHWAY
Homo sapiens, MSigDB C2, Enrichment Map gene sets

Genes (5):
- ADAM17 (ADAM metallopeptidase domain 17)
- FURIN (furin, paired basic amino acid cleaving enzyme)
- NOTCH1 (notch receptor 1)
- PSEN1 (presenilin 1)
- RBPJ (recombination signal binding protein for immunoglobulin kappa J region)
